Transcription factor: SIX3 (SIX homeobox 3)
Organism: Homo sapiens
Source: ChEA3, GTEx co-expression library
Content: the 300 genes whose expression follows the factor's most closely across GTEx samples

Co-expressed genes (300):
LINC01833, SIX3-AS1, OBSCN-AS1, GNG7, PTPN5, GPR6, LINC02525, DRD1, LRRC10B, CYP46A1, PPP1R1B, GNAL, DRD2, SYNDIG1L, OTOF, B3GALT5-AS1, DLX6, ARPP21, KCNH4, PCP4, RGS9, PDE1B, CACNG4, FAT3, SLC32A1,
NSG2, LINC01250, LINC01551, GAD2, LAMP5, HPCA, TMBIM7P, MAPK4, GPR88, HTR6, SPEF1, NCDN, KCTD17, HTR2C, RESP18, LMF1, ST8SIA3, TMEM158, ANO3, JAKMIP1, WIF1, CTXN1, ARPP19, CAMKV, TUNAR,
LINC01616, C1QTNF4, CRYM, YJEFN3, RGS14, SOWAHA, HTR1D, PDE7B, GPR149, SYNPR, ANKRD34B, INSYN2A, SSBP4, CNMD, NECAB2, LINC02299, LINC00290, DCTN1-AS1, CACNA1E, RASD2, RPRML, BCR, RIC8B, LGI1, GABRA4,
SIPA1L1, KCNA4, HRH3, SYT5, FEZF1-AS1, EYA1, DGKB, SLC9A6, POU3F4, KHDC1L, FAM237A, PCP4L1, PIANP, SOX1-OT, LINC02304, AKAP5, SLCO1C1, THRA, RHBDD2, PENK, HSPBP1, PPP3CA, CORT, DACT2, ANKRD63,
B3GALT1, ADISSP, RGS20, GPR52, ACTR3B, SP9, ADORA2A, SHISA7, HS3ST5, LRRTM1, BAIAP2-DT, LMTK3, LINC01951, LINC00523, FBXL16, C4orf50, CFAP20DC-AS1, GPC5, LRRC7, SH2D5, RAB40B, SLC25A23, KCTD4, TMEM179, LYPD1,
TCEAL2, EFNB3, STRIP2, PTPRN2, GPR27, BEX2, CPT1C, NGEF, CCDC106, TAC1, MAPK1, SORCS3, SLC22A17, LINC02346, BSCL2, LRTM2, GPR158-AS1, PCSK1N, PDYN, MZT1, ARF3, PLPPR4, OPRK1, ABI2, PLPPR1,
PDE10A, PPP2R2B, SLC35D3, FAM171A1, KIRREL3, CPE, DRD3, TSPAN7, BEX1, KCNIP1, IMPG1, MAP6, ERBB4, GABRA5, DLL3, CHRM4, ADCYAP1R1, PRRT3, GPR139, PSD, ELMOD1, COCH, PRMT8, GABRB3, CENPVL1,
RIMS4, GNAO1, FAM171B, AMPD2, CALY, NIM1K, GRM3, TCAF1, SMIM45, DISP3, TNIK, C6orf141, SLC25A14, SCG5, ARNT2, ABAT, WNT8A, PRR7, CDK5R2, KLF16, CSRNP3, SOX2, ATP2B1, LINC01516, ASPNAT,
BEX4, SLC1A2, LINC01122, KCNF1, BLCAP, JPH4, WDR17, CXXC4-AS1, METRN, WNT10B, SCN4B, TERF2IP, SIK3, LINC02282, LINC00269, CHST10, NNAT, GABBR1, ANKS1B, HCN2, ARL3, USP11, HAR1B, LRRTM3, ZFR2,
MORN4, SNX32, DRC11, ECE2, PLPPR3, NAT16, ZNF667, SGSM2, CENPVL3, SEZ6, BEX3, NTSR2, GRIN2B, GABRB1, RAX, SCN3A, ASTN1, CELF3, CBARP, C2CD2L, SYNGAP1, SCG2, CELF5, GAD1, NAT14,
GNG4, KLHL35, FOXG1, PPP1R16B, DACH2, TMEM130, MIR770, NRSN1, CDH4, FRRS1L, KNCN, PCDH10, SNTG1, PJA1, ITM2C, CNNM1, MIR9-1HG, AP1S1, UNC5D, SNN, ENKUR, HAGHL, FKBP1B, LRRC4B, ZNF667-AS1,
NETO2, SYT11, DLG4, LINC01284, GPR143, SLIT1, GABRA2, CHAT, PREPL, LRRN1, FAM120C, TMEM17, KCNQ3, ETNPPL, DCLK2, GRIK4, KHDRBS2, PSD2, TCEAL5, GPR19, EHMT2, IDNK, P4HTM, NR2E1, MEGF10
